GO term: cysteine-type exopeptidase activity
Species: Rattus norvegicus
Database: Gene Ontology annotations
Description: Catalysis of the hydrolysis of C- or N-terminal peptide bonds in a polypeptide chain by a mechanism in which the sulfhydryl group of a cysteine residue at the active center acts as a nucleophile.
Identifier: GO:0070004
Parent terms: is a cysteine-type peptidase activity; is a exopeptidase activity
Child terms with annotated genes: cysteine-type carboxypeptidase activity (4); cysteine-type aminopeptidase activity (2)
Aspect: molecular function
Evidence codes: IEA electronic annotation; ISO sequence orthology

Genes annotated directly (4):
- Scrn1 (secernin 1): enables, IEA
- Scrn3 (secernin 3): enables, IEA
- Atg4d (autophagy related 4D, cysteine peptidase): enables, ISO
- Scrn2 (secernin 2): enables, IEA

Further genes annotated to more specific terms (6):
- Mindy1 (MINDY lysine 48 deubiquitinase 1)
- Actmap (actin maturation protease)
- Ctsz (cathepsin Z)
- Blmh (bleomycin hydrolase)
- Ctsl (cathepsin L)
- Mindy2 (MINDY lysine 48 deubiquitinase 2)
